acetyl-CoA carboxylase activity
Xenopus tropicalis, Gene Ontology annotations

Catalysis of the reaction: ATP + acetyl-CoA + HCO3- = ADP + phosphate + malonyl-CoA.

Identifier: GO:0003989
Parent terms: is a CoA carboxylase activity
Aspect: molecular function
Evidence codes: IBA biological aspect of ancestor; IEA electronic annotation

Genes annotated directly (2):
- acaca (acetyl-CoA carboxylase alpha): enables, IEA; IBA
- acacb (acetyl-CoA carboxylase beta): enables, IEA
